Organism: Homo sapiens
Source: singleCellBase
Tissue: Blood

Markers, PMID 30110645 (30):
ASGR2, CASP1, CCR2, CD300E, CLEC10A, CSF1R, CSF3R, CX3CR1, FCER1A, FCGR2C, FCN1, GIMAP7, GIMAP8, IFI6, IFITM3, IL1R2, ITGAX, KCNE3, LILRB2, LILRB3, MRC1, NLRP1, OSCAR, S100A6, SIGLEC9,
SIRPA, TLR2, TNFRSF1B, TYROBP, ZEB2

Cell type: Hla-dr+clec9a cd1c+ btla- cells, Blood
Papers: Large-Scale Human Dendritic Cell Differentiation Revealing Notch-Dependent Lineage Bifurcation and Heterogeneity
